# uracil phosphoribosyltransferase activity

Organism: Pseudomonas aeruginosa PAO1
Source: Gene Ontology annotations
Aspect: molecular function
Evidence codes: IBA biological aspect of ancestor; IEA electronic annotation

Catalysis of the reaction: diphosphate + UMP = 5-phospho-alpha-D-ribose 1-diphosphate + uracil.

Genes annotated directly (2):
- pyrR (bifunctional pyrimidine regulatory protein PyrR/uracil phosphoribosyltransferase): enables, IEA
- upp (uracil phosphoribosyltransferase): enables, IEA; IBA

Identifier: GO:0004845
Parent terms: is a pentosyltransferase activity
